Organism: Homo sapiens
Source: Enrichr library Rummagene kinases
Set type: gene sets mined from supplementary tables of open-access papers
Resource: https://rummagene.com/

Genes (614):
CARMIL1, FAM204A, PDZD2, ASPM, DHX15, SPRED1, EVA1C, MFAP3, TBC1D9, CSDC2, BEND6, ROR1, ARMC8, NOVA1, GLRB, MT-ND5, ATAD2, LMTK2, CRYZ, C1QTNF7, SMAD4, CRYGS, WASF3, RNF24, SRGAP3,
CLHC1, ATP2C1, OSBPL6, INPP4B, TBC1D8, URB1, ETV1, ZBTB16, KPNA4, LTBP1, CSPG4, DNAAF11, BRCA1, ATPSCKMT, CDKL5, TMEM43, PLAGL2, PTPN11, CYLD, C6, DIP2B, ACOT9, BEX2, RASSF4, KYAT3,
SHOC1, PARP8, ACSS3, PROS1, RNF146, FBXO21, TAB3, ZNF358, NCKIPSD, ZSWIM6, NPPB, HBP1, BLZF1, WRN, MIPEP, UBALD2, ZC2HC1A, MSS51, MPRIP, SYT11, PGAP2, TMTC1, CFAP61, BMAL1, ATOSA,
EPHA7, TENT2, SMC6, MTR, CHST3, ABAT, SAMD12, LONRF1, GPRASP1, NEK3, SPINK1, EDA2R, KIFAP3, ZNF718, OSBPL1A, TTC39C, DERL3, SHQ1, CDK19, JARID2, GPR63, ZDHHC14, MTM1, STAMBP, ZNF532,
ABTB2, PIP4K2A, DIAPH1, AMPH, CPEB4, IPO5, TPP2, ZNF341, KRABD5, UPP1, IGSF10, CHMP4B, SETX, TRNP1, CFAP58, CCDC28A, MAP7, CLEC16A, EYA4, TMEM71, ZNF622, ELOVL6, TRIP12, PCSK5, MT-CO3,
LRRC1, FLNC, SLC35G1, FBXO3, NUP62CL, WNT9A, UST, INTS3, ETV5, ACSL4, ATP11B, TBC1D10A, PCDH9, CRK, DDR2, RHOBTB1, FARP1, FOXO3, NFATC2, NUP188, KIAA1614, LIN7A, TANC2, PAK1, PPP2R3C,
GOLGB1, OSER1, PM20D2, MKLN1, HSPG2, TECTA, BRD8, SGCE, CCDC82, RMDN2, GREB1L, PDE8B, SLC7A8, FBXO27, EEF1A1P5, MSH4, DOCK5, TXLNB, DGKG, RPGRIP1L, ALDOB, CHMP4BP1, ITPR2, DPYSL2, PWWP3B,
WEE1, ATRNL1, DHX40, ZNF106, SOS1, BBOF1, AATF, NAAA, MCAM, XPR1, LRCH2, CASD1, FAM47E, ANKRD42, UACA, TBC1D1, ICA1L, FBXW11, RRAS2, EVI5, KCNAB2, ATP6V1F, CC2D2A, SORT1, KDM3A,
CFAP410, CHKA, MTMR14, ARHGEF10L, GAS2L1, PCBP4, HMGN1, SNCA, HSPH1, UCK2, OSBPL9, RHBDF1, NPPA, TSC22D2, TXNL4B, GXYLT1, RBL2, SLC5A1, KPNA3, PRKD1, MAP3K7, SAMTOR, IFT54, ZRANB1, STK31,
ATG4A, ARL13B, TINAG, FLNB, IFT43, TBCE, MRPL33, MAP3K7CL, BCL2, MXRA7, PPP2CB, SDSL, TMEM236, FAM186A, MED13, SETDB2, PHF2, GPHN, RAB4A, GEN1, LRRC8A, NF2, KLHL36, SUCLG2, SRCIN1,
ARHGAP26, SLC28A2, PIAS1, PEBP4, MBNL1, DLG5, TXK, MTCL1, RYBP, VWA5B1, IL6ST, RECK, KLHL3, ALMS1, COPB1, CALD1, TMEM185A, FAM47E-STBD1, ZNF726, ATXN7L1, PDE3B, CFAP221, PREPL, SMAD9, GPR137C,
CCND1, SLC1A3, CFAP70, ULK1, ST6GALNAC4, BTBD8, PTPN14, ZNF516, STRBP, GALNT10, BACH2, POGLUT1, IL31RA, CCDC6, DZIP3, SLCO1C1, PHYHD1, CFAP69, SH3BGRL2, TUBE1, PTPN1, CECR2, SLC43A2, SLC25A48, CDC37L1,
LEPR, MTUS1, YBX3, COPS7B, TBPL1, PTH1R, RBBP6, SCN3B, TSPAN3, COPA, SLX4IP, UBR1, VCL, YPEL1, GRK3, GDAP1L1, ALDH6A1, HSPA2, SVIL, ARHGEF11, HACL1, ARRDC3, FUS, GALNT2, ZNF595,
KCNJ4, PARVA, RBPMS, KATNIP, MYO18B, SLC22A5, PPP1R9A, PDE7A, IQSEC2, CRIM1, ANKRA2, RANBP17, ARSJ, PIK3CB, SPDYA, PPM1E, SOBP, ERCC4, EXOC6, P3H3, ZDHHC3, HIPK2, BRSK1, BABAM2, STAT4,
ZNF490, ECHDC3, PPP1CB, TRPC1, ILDR2, CDC50A, RORA, CDC14A, UBR4, ANTXR2, THOC5, CREB5, NUAK1, SLAIN2, SHROOM3, NOTCH2, ACVR2B, MNS1, ZNF483, ECE1, NEURL1B, PAFAH2, AKTIP, ADI1, PAG1,
PXN, ROCK2, TENM3, EFR3A, GBF1, TDRD9, DCBLD2, CSGALNACT2, ZNF728, SUSD1, SPRED2, TASP1, MRTFB, ZNF189, ARHGAP24, INSR, HYAL4, EPB41L4B, ZMAT1, COL16A1, FAM169A, NNMT, JAK2, CHD1L, NEDD4L,
ZNF732, DZIP1, PREP, TMEM260, PKD2, DLG1, EDNRA, PHLPP2, PALLD, JPT2, SYNE2, ZYG11B, SPEF2, DAAM2, PDLIM1, PSMD8, MAEL, P3H2, PDCD1LG2, SDR42E1, PIK3IP1, MYLK, FAT4, SETD6, TMEM164,
HDAC7, FAM161A, DHRS3, MKNK1, KLRD1, ACADL, BCL2L1, LMO7, MAP2, LIMA1, MSRB2, BEGAIN, WDR41, LMOD1, XPO1, ST3GAL4, CPED1, YAF2, INTS2, INPP5F, IGF1R, PTPN3, LYAR, IPO11, ATP7B,
CCDC93, TPM3, SHC4, SLC66A2, FAM135A, UNC80, CEP43, OBSCN, ACTA1, AK4P3, FAM120B, ELP1, SLC44A1, ZNF90, SPEN, GNB3, B3GALT5, GRIA3, DYNC2LI1, CAT, PNPLA2, TM6SF2, NPTN, IRF6, ZNF827,
ZNF274, ADGRL3, SEL1L, AK4, FSTL3, PKIG, RIDA, YWHAG, SEPTIN4, SLC6A6, SUN2, RAI2, SIRPA, FMO4, METTL6, IGFBP2, SACS, RNF217, ABCG2, LRRCC1, RAD21, TTLL7, OGDHL, BEX1, MLLT3,
NEU3, NSUN2, SPATA6L, LDLRAD4, FOXO1, ZNF518A, C5AR1, ST3GAL6, PUS10, SF3B1, AP4B1, CEP350, SMAD1, SLC22A23, PPM1B, RNF19A, FNDC3B, LRIG1, SPOCK1, DIXDC1, MAP2K5, PTPRM, DNAH1, COLQ, FOXP4,
GLG1, FKBP5, MTURN, MEAF6, SYTL2, SMAD6, TSC22D3, SLITRK4, BBX, MATN2, ZNF117, GABPB2, PHF21B, AGPAT5, IP6K3, MED12L, SCGB3A2, RAPGEF3, VPS41, LPCAT2, PLCE1, BICD1, KLF9, HEG1, NUDT16,
GEMIN8, HS3ST5, DYNC1I1, MICAL2, POLR1E, RASAL2, SMOC2, ZNF716, FMN1, BAIAP2, RPS6KA2, FAM221A, MACF1, SLK, MED30, ADO, USP53, ASIP, MBOAT2, JAK1, KLF15, FEZ2, SLC4A7, ATR, SLC16A9,
LPIN1, PDCD4, SOCS1, BLMH, KRABD3, EEF1A1, UGGT2, PRICKLE2, ARFGEF3, COTL1, CBFB, CREBRF, HEPH, PLEKHM1, ALG13, POPDC2, RPGR, NPHP4, PNMT, NBR1, PPARA, RIMOC1, MYO6, ZMIZ1, PSMA1,
GPR173, NFE2L1, LNPEP, ZNF708, LCA5L, UBE3A, ZNF821, APPL2, B3GALNT2, ATP13A3, PPID, MORN4, SGTB, SOS2

Gene list: PMC9528698-NIHMS1835045-supplement-Supp Table 9.xlsx-TTN control-Gene TTN
Study: PMC9528698
